Organism: Homo sapiens
Source: miEAA, miRTarBase mature

microRNAs (3):
- hsa-miR-106b-5p
- hsa-miR-142-3p
- hsa-miR-335-5p

microRNA set: NEFH
